Organism: Bos taurus
Source: Gene Ontology annotations
Aspect: molecular function
Evidence codes: IEA electronic annotation

Genes annotated directly (1):
- MLYCD: enables, IEA

GO term: malonyl-CoA decarboxylase activity
Catalysis of the reaction: malonyl-CoA = acetyl-CoA + CO2.
Identifier: GO:0050080
Parent terms: is a carboxy-lyase activity
